# Angelman syndrome due to paternal uniparental disomy of chromosome 15 ORPHA:98795

Organism: Homo sapiens
Source: Enrichr library Orphanet Augmented 2021
Set type: genes associated with a disease
Resource: http://www.orphadata.org/

Genes (101):
TBL1XR1, MIB1, USP45, NAA15, CTDSPL2, RAB3GAP2, ZZZ3, CFAP97, KRR1, NEK1, BRWD1, CHD9, AKAP11, USP47, BCLAF1, KIF5B, IBTK, SHPRH, ZNF451, NAA25, CUL5, CEP97, APPL1, ESF1, RALGAPA1,
NF1, DHX36, UBR1, ZBTB41, FER, UBR3, EXOC5, ZMYM4, ZNF644, RIF1, CAND1, HBS1L, NHLRC2, PANK3, HECTD1, PBRM1, CASP8AP2, HACE1, STRN3, QSER1, TOP2B, XPO4, ATRX, PIK3C2A, MATR3,
SLC30A9, USP37, PTPN11, OPA1, CEP290, PCM1, ZNF638, RB1CC1, ANKRD26, CCDC171, MGA, TNKS, KIF3A, DNM1L, TAOK1, TOGARAM1, SACS, PIAS2, HOMER1, BIRC6, ANKRD17, CLOCK, ALMS1, EEA1, RANBP2,
LARP4, CEP350, FEM1B, MYO9A, DMXL1, ERCC6L2, SMARCAD1, BDP1, AHI1, MTREX, KTN1, GUF1, U2SURP, ZNF770, PHIP, RSF1, NDUFS1, CLASP2, APC, SBNO1, LTN1, TTC21B, VEZT, UBE3A, ZNF678,
VPS13A
